Organism: Gallus gallus
Source: Gene Ontology annotations
Aspect: molecular function
Evidence codes: IEA electronic annotation

Genes annotated directly (1):
- REG4A (regenerating family member 4A): enables, IEA

GO term: mannan binding
Binding to mannan.
Identifier: GO:2001065
Parent terms: is a polysaccharide binding
